# coronary artery disease

Organism: Rattus norvegicus
Source: Alliance of Genome Resources disease annotations
Further genes annotated only to more specific terms: 308
Evidence codes: IDA direct assay; IEA electronic annotation; IEP expression pattern; IMP mutant phenotype

An artery disease that is characterized by plaque building up along the inner walls of the arteries of the heart resulting in a narrowing of the arteries and a reduced blood supply to the cardiac muscles.

Associated genes (195):
- Gja4: implicated via orthology, IEA based on GJA4 (Hsa)
- Ahsg: implicated via orthology, IEA based on AHSG (Hsa)
- Rora: marker via orthology, IEA based on RORA (Hsa)
- Hsd11b1: marker via orthology, IEA based on HSD11B1 (Hsa)
- Fcgr2a: implicated via orthology, IEA based on FCGR2A (Hsa)
- Abca1: implicated via orthology, IEA based on ABCA1 (Hsa)
- Crp (C-reactive protein): marker via orthology, IEA based on CRP (Hsa)
- Mmp12: implicated via orthology, IEA based on MMP12 (Hsa)
- Rbp4: marker via orthology, IEA based on RBP4 (Hsa) | implicated via orthology, IEA based on RBP4 (Hsa)
- Xrcc1: implicated via orthology, IEA based on XRCC1 (Hsa)
- Soat2: implicated via orthology, IEA based on SOAT2 (Hsa)
- Ccl26: marker via orthology, IEA based on CCL26 (Hsa)
- Map3k7: marker via orthology, IEA based on MAP3K7 (Hsa)
- Irs1: implicated via orthology, IEA based on IRS1 (Hsa)
- Srebf1: marker via orthology, IEA based on SREBF1 (Hsa) | implicated via orthology, IEA based on SREBF1 (Hsa)
- LOC100359916: implicated via orthology, IEA based on HNRNPK (Hsa)
- Il1rl1: implicated via orthology, IEA based on IL1RL1 (Hsa)
- Aph1b (aph-1 homolog B, gamma secretase subunit): implicated via orthology, IEA based on APH1B (Hsa)
- Eng: marker via orthology, IEA based on ENG (Hsa)
- Ampd1: implicated via orthology, IEA based on AMPD1 (Hsa)
- Tnfrsf11b: marker via orthology, IEA based on TNFRSF11B (Hsa)
- Fcgr2al1: implicated via orthology, IEA based on FCGR2A (Hsa)
- Mmp1: implicated via orthology, IEA based on MMP1 (Hsa)
- Nod2: implicated via orthology, IEA based on NOD2 (Hsa)
- Tnf: implicated via orthology, IEA based on TNF (Hsa)
- Lepr: implicated via orthology, IEA based on LEPR (Hsa)
- Mir195: marker via orthology, IEA based on MIR195 (Hsa)
- Abcc6: implicated via orthology, IEA based on ABCC6 (Hsa)
- Tp53: implicated via orthology, IEA based on TP53 (Hsa)
- Ogg1: implicated via orthology, IEA based on OGG1 (Hsa)
- Gpx3: marker via orthology, IEA based on GPX3 (Hsa)
- Hmox1 (heme oxygenase 1): implicated via orthology, IEA based on HMOX1 (Hsa)
- Vdr: implicated via orthology, IEA based on VDR (Hsa)
- Mir320a: marker via orthology, IEA based on MIR320A (Hsa)
- Aph1bl2: implicated via orthology, IEA based on APH1B (Hsa)
- Ppara: implicated via orthology, IEA based on PPARA (Hsa)
- Xrcc3: implicated via orthology, IEA based on XRCC3 (Hsa)
- Gpx1: marker via orthology, IEA based on GPX1 (Hsa)
- Mir21: marker via orthology, IEA based on MIR21 (Hsa)
- Il6: marker via orthology, IEA based on IL6 (Hsa)
- Mir1: marker via orthology, IEA based on MIR1-2 (Hsa)
- Mir214: marker via orthology, IEA based on MIR214 (Hsa)
- Pnpla3: implicated via orthology, IEA based on PNPLA3 (Hsa)
- Dab2ip: implicated via orthology, IEA based on DAB2IP (Hsa)
- Apoa1: marker via orthology, IEA based on APOA1 (Hsa)
- Parl: implicated via orthology, IEA based on PARL (Hsa)
- Agxt2: implicated via orthology, IEA based on AGXT2 (Hsa)
- Kalrn: implicated via orthology, IEA based on KALRN (Hsa)
- Kif6 (kinesin family member 6): implicated via orthology, IEA based on KIF6 (Hsa)
- Mthfr: implicated via orthology, IEA based on MTHFR (Hsa)
- Tlr4: implicated via orthology, IEA based on TLR4 (Hsa)
- Il10 (interleukin 10): implicated via orthology, IEA based on IL10 (Hsa) | marker via orthology, IEA based on IL10 (Hsa)
- Ephx2: implicated via orthology, IEA based on EPHX2 (Hsa)
- Nr3c1: implicated via orthology, IEA based on NR3C1 (Hsa)
- Olr1: implicated via orthology, IEA based on OLR1 (Hsa)
- Ccr5: marker, IEP PMID:17449418
- Lum: implicated via orthology, IEA based on LUM (Hsa)
- Cbs: implicated via orthology, IEA based on CBS (Hsa)
- Mir208a: marker via orthology, IEA based on MIR208A (Hsa)
- Ccr1: marker via orthology, IEA based on CCR1 (Hsa)
- Arhgap31: implicated via orthology, IEA based on ARHGAP31 (Hsa)
- Thbd: marker via orthology, IEA based on THBD (Hsa)
- Alox5ap: implicated via orthology, IEA based on ALOX5AP (Hsa)
- Mir30e: marker via orthology, IEA based on MIR30E (Hsa)
- Hes6: marker via orthology, IEA based on HES6 (Hsa)
- Cyba: implicated via orthology, IEA based on CYBA (Hsa)
- Ptpn1: implicated via orthology, IEA based on PTPN1 (Hsa)
- Mlxipl: implicated via orthology, IEA based on MLXIPL (Hsa)
- Hnrnpk: implicated via orthology, IEA based on HNRNPK (Hsa)
- Lox: implicated, IDA PMID:12393934
- Ercc2: implicated via orthology, IEA based on ERCC2 (Hsa)
- Tnni3: marker via orthology, IEA based on TNNI3 (Hsa)
- Gstm1: implicated via orthology, IEA based on GSTM1 (Hsa)
- Apom: implicated via orthology, IEA based on APOM (Hsa)
- Ccr1l1: marker via orthology, IEA based on CCR1 (Hsa)
- Pth: marker via orthology, IEA based on PTH (Hsa)
- Ace: implicated via orthology, IEA based on ACE (Hsa)
- Hspd1: implicated via orthology, IEA based on HSPD1 (Hsa)
- Mir423: implicated via orthology, IEA based on MIR423 (Hsa) | marker via orthology, IEA based on MIR423 (Hsa)
- Kcnj8: implicated via orthology, IEA based on Kcnj8 (Mmu)
- Mir223: marker via orthology, IEA based on MIR223 (Hsa)
- Vtn: marker via orthology, IEA based on VTN (Hsa)
- Chi3l1: marker via orthology, IEA based on CHI3L1 (Hsa)
- Tcf21: implicated via orthology, IEA based on TCF21 (Hsa)
- Fcgr3a: implicated via orthology, IEA based on FCGR3A (Hsa)
- Mir196a2: implicated via orthology, IEA based on MIR196A2 (Hsa)
- Fto: implicated via orthology, IEA based on FTO (Hsa)
- Apob: implicated via orthology, IEA based on APOB (Hsa)
- Serpine1: implicated via orthology, IEA based on SERPINE1 (Hsa)
- Mir30a: marker via orthology, IEA based on MIR30A (Hsa)
- Hspd1l1 (heat shock protein family D (Hsp60) member 1 like 1): implicated via orthology, IEA based on HSPD1 (Hsa)
- Hp: marker via orthology, IEA based on HP (Hsa)
- Nampt: marker via orthology, IEA based on NAMPT (Hsa)
- Brinp3: implicated via orthology, IEA based on BRINP3 (Hsa)
- Itga2: implicated via orthology, IEA based on ITGA2 (Hsa)
- Ccl12: marker via orthology, IEA based on CCL2 (Hsa)
- Ager: marker via orthology, IEA based on AGER (Hsa) | implicated via orthology, IEA based on AGER (Hsa)
- Cst3: marker via orthology, IEA based on CST3 (Hsa)
- Mmp9: implicated via orthology, IEA based on MMP9 (Hsa) | marker, IEP PMID:26261622
- Acat2: implicated via orthology, IEA based on ACAT2 (Hsa)
- Ptpn22: implicated via orthology, IEA based on PTPN22 (Hsa)
- Lpl: implicated via orthology, IEA based on LPL (Hsa)
- Cd14 (CD14 molecule): implicated via orthology, IEA based on CD14 (Hsa)
- Agtr1b (angiotensin II receptor, type 1b): implicated via orthology, IEA based on AGTR1 (Hsa)
- Mir155: marker via orthology, IEA based on MIR155 (Hsa)
- Wrn: implicated via orthology, IEA based on WRN (Hsa)
- Gstt1: implicated via orthology, IEA based on GSTT1 (Hsa)
- Cyp2r1: implicated via orthology, IEA based on CYP2R1 (Hsa)
- Pon2: implicated via orthology, IEA based on PON2 (Hsa)
- Serpinf2: marker via orthology, IEA based on SERPINF2 (Hsa)
- Fgb: implicated via orthology, IEA based on FGB (Hsa)
- Cpe: implicated via orthology, IEA based on CPE (Hsa)
- Mir146a: marker via orthology, IEA based on MIR146A (Hsa) | implicated via orthology, IEA based on MIR146A (Hsa)
- Nos2: implicated via orthology, IEA based on NOS2 (Hsa) | marker via orthology, IEA based on NOS2 (Hsa)
- Fabp2: implicated via orthology, IEA based on FABP2 (Hsa)
- Lipg: implicated via orthology, IEA based on LIPG (Hsa)
- Ccr2: implicated via orthology, IEA based on CCR2 (Hsa)
- Edn1: marker via orthology, IEA based on EDN1 (Hsa) | implicated via orthology, IEA based on EDN1 (Hsa) | implicated, IMP PMID:11927217
- Mmp3: implicated via orthology, IEA based on MMP3 (Hsa)
- Agtr1a: implicated via orthology, IEA based on AGTR1 (Hsa)
- Acp1: implicated via orthology, IEA based on ACP1 (Hsa)
- Gck: implicated via orthology, IEA based on GCK (Hsa)
- Mylk: implicated via orthology, IEA based on MYLK (Hsa)
- Cdh5: marker via orthology, IEA based on CDH5 (Hsa)
- Ece1: implicated via orthology, IEA based on ECE1 (Hsa)
- Vim: marker via orthology, IEA based on VIM (Hsa)
- Il15: marker via orthology, IEA based on IL15 (Hsa)
- Bche: implicated via orthology, IEA based on BCHE (Hsa)
- Gsr: marker via orthology, IEA based on GSR (Hsa)
- F2 (coagulation factor II, thrombin): implicated via orthology, IEA based on F2 (Hsa)
- Spp1 (secreted phosphoprotein 1): marker via orthology, IEA based on SPP1 (Hsa)
- Apoa5: implicated via orthology, IEA based on APOA5 (Hsa)
- Nnmt: marker via orthology, IEA based on NNMT (Hsa)
- Mir145: marker via orthology, IEA based on MIR145 (Hsa)
- Lta: implicated via orthology, IEA based on LTA (Hsa)
- Ngf: marker via orthology, IEA based on NGF (Hsa)
- Mir126a: marker via orthology, IEA based on MIR126 (Hsa)
- F3: marker, IEP PMID:9916935
- Fgf2: marker via orthology, IEA based on FGF2 (Hsa)
- Pparg: marker via orthology, IEA based on PPARG (Hsa)
- Nr1h3: marker via orthology, IEA based on NR1H3 (Hsa)
- Tek: marker via orthology, IEA based on TEK (Hsa)
- Apoc3 (apolipoprotein C3): implicated via orthology, IEA based on APOC3 (Hsa)
- Btnl2: implicated via orthology, IEA based on BTNL2 (Hsa)
- Ddah1: implicated via orthology, IEA based on DDAH1 (Hsa)
- Ttn: marker via orthology, IEA based on TTN (Hsa)
- Gstm2: implicated via orthology, IEA based on GSTM1 (Hsa)
- Ldlr: implicated via orthology, IEA based on LDLR (Hsa)
- Mir499a: implicated via orthology, IEA based on MIR499A (Hsa)
- Esr2: implicated via orthology, IEA based on ESR2 (Hsa)
- Cubn: implicated via orthology, IEA based on CUBN (Hsa)
- Slc2a4: marker via orthology, IEA based on SLC2A4 (Hsa)
- Pon1: implicated via orthology, IEA based on PON1 (Hsa)
- Clcn6: implicated via orthology, IEA based on CLCN6 (Hsa)
- C5h1orf167: implicated via orthology, IEA based on C1orf167 (Hsa)
- F7: marker via orthology, IEA based on F7 (Hsa)
- Apoe: implicated via orthology, IEA based on APOE (Hsa) | implicated, IMP PMID:28808185
- Clu: marker via orthology, IEA based on CLU (Hsa)
- Hmgcr (3-hydroxy-3-methylglutaryl-CoA reductase): implicated via orthology, IEA based on HMGCR (Hsa)
- Serpina1: marker via orthology, IEA based on SERPINA1 (Hsa)
- Lipc: implicated via orthology, IEA based on LIPC (Hsa)
- Pla2g7: marker via orthology, IEA based on PLA2G7 (Hsa) | implicated via orthology, IEA based on PLA2G7 (Hsa)
- Kl: implicated via orthology, IEA based on KL (Hsa)
- Tnfrsf1a: marker via orthology, IEA based on TNFRSF1A (Hsa)
- Ptprd: implicated via orthology, IEA based on PTPRD (Hsa)
- Pf4: marker via orthology, IEA based on PF4V1 (Hsa)
- Srebf2: marker via orthology, IEA based on SREBF2 (Hsa)
- Ercc5: marker via orthology, IEA based on ERCC5 (Hsa)
- Phactr1: implicated via orthology, IEA based on PHACTR1 (Hsa)
- Pdgfd: implicated via orthology, IEA based on PDGFD (Hsa)
- Il1b: marker via orthology, IEA based on IL1B (Hsa)
- Ngfr: marker via orthology, IEA based on NGFR (Hsa)
- Adrb3: implicated via orthology, IEA based on ADRB3 (Hsa)
- Hnf1a: implicated via orthology, IEA based on HNF1A (Hsa)
- Sod1: marker via orthology, IEA based on SOD1 (Hsa)
- Hgf (hepatocyte growth factor): marker via orthology, IEA based on HGF (Hsa)
- Sele: implicated via orthology, IEA based on SELE (Hsa)
- Hnrnpk-ps1 (heterogeneous nuclear ribonucleoprotein K, pseudogene 1): implicated via orthology, IEA based on HNRNPK (Hsa)
- Sod3: implicated via orthology, IEA based on SOD3 (Hsa)
- Tll1: implicated via orthology, IEA based on TLL1 (Hsa)
- Vegfa: marker via orthology, IEA based on VEGFA (Hsa)
- Apoa2: marker via orthology, IEA based on APOA2 (Hsa)
- Mir133a1: marker via orthology, IEA based on MIR133A1 (Hsa)
- Pecam1: implicated via orthology, IEA based on PECAM1 (Hsa)
- Nppa: implicated via orthology, IEA based on NPPA (Hsa)
- Cd40lg: implicated via orthology, IEA based on CD40LG (Hsa) | marker, IEP PMID:23819214
- Adipoq (adiponectin, C1Q and collagen domain containing): marker via orthology, IEA based on ADIPOQ (Hsa) | implicated via orthology, IEA based on ADIPOQ (Hsa)
- Gp6: marker via orthology, IEA based on GP6 (Hsa)
- Ccl2: marker, IEP PMID:16297799 | marker via orthology, IEA based on CCL2 (Hsa)
- Mmp1b: implicated via orthology, IEA based on MMP1 (Hsa)
- Pappa: marker via orthology, IEA based on PAPPA (Hsa)
- Lrp8: implicated via orthology, IEA based on LRP8 (Hsa)
- Esr1: implicated via orthology, IEA based on ESR1 (Hsa)
- Hfe: implicated via orthology, IEA based on HFE (Hsa)
- Nos3 (nitric oxide synthase 3): implicated via orthology, IEA based on NOS3 (Hsa)

Identifier: DOID:3393
Synonyms: coronary arteriosclerosis; Coronary Artery Diseases; CORONARY ARTERY DISORDER; Coronary Atherosclerosis; Ischemic Heart Disease; myocardial ischemia
Parent terms: is a artery disease; is a arteriosclerosis; is a Coronary Disease
Child terms with annotated genes: coronary artery vasospasm (1); coronary thrombosis (1); coronary stenosis (28); myocardial infarction (391); intermediate coronary syndrome (24)
